Compound: CHEMBL29166
Species: Homo sapiens
Database: DSigDB
Evidence: ChEMBL activity

Targets (1):
- SRD5A1 (steroid 5 alpha-reductase 1)
